Organism: Sus scrofa
Source: Gene Ontology annotations
Aspect: biological process
Evidence codes: IBA biological aspect of ancestor; IEA electronic annotation; ISS sequence or structural similarity

Genes annotated directly (4):
- DOCK1 (dedicator of cytokinesis 1): involved in, IBA
- DOCK5 (dedicator of cytokinesis 5): involved in, IBA
- ITGB1 (integrin subunit beta 1): involved in, ISS
- MYMX: involved in, IEA; IBA

Genes annotated directly: involved in, IEA (6):
NPHS1, ADGRB3, MYMK, ADAMTS15, FER1L5, ADAMTS5

Further genes annotated to more specific terms (3):
- CD81 (CD81 molecule)
- CD9 (CD9 molecule)
- PTGFRN (prostaglandin F2 receptor inhibitor)

GO term: myoblast fusion
A process in which non-proliferating myoblasts fuse to existing fibers or to myotubes to form new fibers. A myoblast is a mononucleate cell type that, by fusion with other myoblasts, gives rise to the myotubes that eventually develop into skeletal muscle fibers.
Identifier: GO:0007520
Parent terms: is a syncytium formation by cell-cell fusion; part of myotube differentiation
Child terms with annotated genes: myoblast fusion involved in skeletal muscle regeneration (4)
